TCF21 23034159 CHIPCHIP E13GONADS RAT
Rattus norvegicus (genes given as human orthologs), ChEA3, literature ChIP-seq library

Content: genes bound by the factor in one published ChIP-seq study

Putative targets (25):
AQP5 TIMM8B STK3 SPSB1 TECTB BRSK1 NID2 SCX VAV2 PSMD8 SLC38A7 TAF6 TMEM95 VSIG8 DDAH2 ELMO3 FCMR DDX4 HSPBP1 KLK1 POLR1G LHX6 NPRL2 KLF6 THAP11
